Organism: Gallus gallus
Source: Gene Ontology annotations
Aspect: cellular component
Evidence codes: IBA biological aspect of ancestor; IEA electronic annotation; ISS sequence or structural similarity

Genes annotated directly (7):
- GPAM (glycerol-3-phosphate acyltransferase, mitochondrial): is active in, IEA | located in, IEA
- BCL2 (BCL2 apoptosis regulator): is active in, ISS; IBA | located in, ISS; IEA
- FUNDC1 (FUN14 domain containing 1): is active in, IBA | located in, ISS; IEA
- BID (BH3 interacting domain death agonist): located in, IEA; ISS
- MAPKAP1 (mitogen-activated protein kinase associated protein 1): is active in, ISS; IEA | located in, ISS; IEA
- STAR (steroidogenic acute regulatory protein): located in, IEA; ISS
- PARK2 (parkin RBR E3 ubiquitin protein ligase): is active in, IEA | located in, IEA

Genes annotated directly: located in, IEA (73):
VDAC1 CCDC127 PHB2 EXD2 HK2 MTCH2 SH3GLB2 AIFM2 MTX2 MUL1 SARM1 TOMM40L MGST3 RMDN3 ABCB6 SERAC1 LOC121108872 MTX3 MFF MAOB COX16 TOMM7 PINK1 SPIRE1 PI4KB
MIGA1 ARMC10 SOX10 SFXN2 PGAM5 PTRH2 MTOR MGST1 HADHB MYOC SLC44A1 SLC25A47 SAMM50 MTCH1 CNR1 RSAD2 A0A8V0YNK0 TOMM22 DNM1L MTFR1L CISD2 RAB32 COX14 LOC112532644 USP30
PPP1CC TOMM20 SNN ATF2 SPG20 GK2 MIGA2 MYO19 MUL1L MAOA TOMM5 A0A8V0XEZ3 RTN4IP1 A0A8V0ZCF9 OPA1 LRRK2 NME3 MSTO1 NLRX1 TMEM173 FAM210B QTRT2 CHDH

Genes annotated directly: is active in, IBA | located in, IEA (20):
FIS1, TOMM70, A0A3Q2UC75, CISD1, MIEF1, KMO, BAK1, MIEF2, ATAD1, VPS13A, VPS13C, PLD6, VDAC3, MFN1, FUNDC2, GDAP1, VDAC2, BCL2L1, MFN2, BNIP3

Genes annotated directly: is active in, IEA (8):
- TRABD (TraB domain containing)
- ACSL4 (acyl-CoA synthetase long chain family member 4)
- ACACB (acetyl-CoA carboxylase beta)
- BNIP1 (BCL2 interacting protein 1)
- A0A8V0ZIN8
- PPTC7 (PTC7 protein phosphatase homolog)
- UFL1 (UFM1 specific ligase 1)
- TRAF3IP3 (TRAF3 interacting protein 3)

Genes annotated directly: is active in, IBA (11):
A0A8V0XM97, A0A8V0ZC85, BCL2L10, BOK, CYB5B, LPIN1, MCL1, MGARP, SRL, VAT1, VPS13D

Genes annotated directly: is active in, IBA | located in, IEA; ISS (5):
MARCHF5, RHOT1, RHOT2, SLC25A46, SPATA18

Genes annotated directly: located in, ISS; IEA (5):
ARMC1, LOC101747587, PGRMC1, RNF5, SH3GLB1

Further genes annotated to more specific terms (5):
BECN1 GCK GRK2 HK3 TOMM6

GO term: mitochondrial outer membrane
The outer, i.e. cytoplasm-facing, lipid bilayer of the mitochondrial envelope.
Identifier: GO:0005741
Synonyms: mitochondrion outer membrane; outer mitochondrial membrane; outer mitochondrion membrane
Parent terms: is a mitochondrial membrane; is a organelle outer membrane
Child terms with annotated genes: cytoplasmic side of mitochondrial outer membrane (7); outer mitochondrial membrane protein complex (11)
